# RP11-752G15.6

Organism: Homo sapiens
Source: miEAA, NPInter precursor

microRNAs (2):
hsa-mir-411, hsa-mir-206
